# ribosomal large subunit assembly

Organism: Pseudomonas aeruginosa PAO1
Source: Gene Ontology annotations
Aspect: biological process
Evidence codes: IBA biological aspect of ancestor; IEA electronic annotation

The aggregation, arrangement and bonding together of constituent RNAs and proteins to form the large ribosomal subunit.

Genes annotated directly (6):
- PA4005 (hypothetical protein): involved in, IBA
- typA (regulatory protein TypA): involved in, IEA
- PA4753 (hypothetical protein): involved in, IBA
- rplT (50S ribosomal protein L20): involved in, IEA
- ftsJ (cell division protein FtsJ): involved in, IBA
- PA2840 (ATP-dependent RNA helicase): involved in, IEA

Further genes annotated to more specific terms (2):
- PA4473 (hypothetical protein)
- rpmA (50S ribosomal protein L27)

Identifier: GO:0000027
Parent terms: is a protein-RNA complex assembly; part of ribosome assembly; part of ribosomal large subunit biogenesis
Child terms with annotated genes: assembly of large subunit precursor of preribosome (2)
